Elevated circulating methylmalonylcarnitine concentration
Homo sapiens, Human Phenotype Ontology gene annotations

Concentration of methylmalonylcarnitine in the blood circulation above the upper limit of normal.

Identifier: HP:0035024
Synonyms: Elevated circulating C4-DC acylcarnitine concentration; Methylmalonylcarnitine (C4-DC) high in blood
Parent terms: is a Elevated circulating C4-acylcarnitine concentration

Genes with this phenotype in their diseases (1):
- MMAB (metabolism of cobalamin associated B): methylmalonic aciduria, cblB type (OMIM:251110, 1/1)
